# cantharidin

Organism: Homo sapiens
Source: DSigDB
Evidence: ChEMBL activity

Targets (5):
- ATAD5 (ATPase family AAA domain containing 5): Potency 2908.1 nM; Potency 14575.0 nM
- MAPK1 (mitogen-activated protein kinase 1): Potency 3162.3 nM; Potency 5011.9 nM
- MTOR (mechanistic target of rapamycin kinase): Potency 4645.1 nM; Potency 9268.3 nM
- PPP1CA (protein phosphatase 1 catalytic subunit alpha): IC50 271.6 nM
- PPP5C (protein phosphatase 5 catalytic subunit): IC50 239.16 nM
